# PROTOCATECHUALDEHYDE

Organism: Homo sapiens
Source: Probes & Drugs

Targets (5):
- FBXO3 (F-box protein 3): biochemical pActivity 5.1
- FFP: biochemical pActivity 4.5
- KDM4E (lysine demethylase 4E): biochemical pActivity 5.35
- MAOB (monoamine oxidase B): inhibitor
- PTGS2 (prostaglandin-endoperoxide synthase 2): biochemical pActivity 4.71
